Organism: Homo sapiens
Source: Harmonizome dataset Sanger Dependency Map Cancer Cell Line Proteomics
Set type: cell line
Association: gene-cell line associations by differential expression of genes across cell lines
Measurement: protein expression by mass spectrometry

Higher abundance (99):
POLR2F, TECPR2, GAPDH, PGM5, GYG1, TIMM10, DCUN1D5, IL1RAP, SND1, SSR1, RAB7A, EEA1, TIMM50, MYO5A, GSN, SYNE1, MAGEA4, FIS1, CXCL11, PGM1, CLTA, CD63, POLR1D, PEX19, SCARB1,
CERS1, AGK, CALU, TIMMDC1, MMP27, ATP1B3, NHSL1, TRIP6, CTHRC1, MT1X, NFU1, SDCBP, GCAT, ATP1A1, HSPA8, PTPN1, CYP27A1, POLR1C, PES1, FKBP14, LAMC1, AARS2, FAM162A, TIMM9, HK2,
STUB1, PTPN12, SDF4, GNS, LOXL3, CALR, TSLIG3A, CCDC50, ATOX1, POLRMT, CD320, FAHD2A, KCMF1, IL13RA2, SERPINA3, TRMT1, PRKCSH, BRCA2, GRPEL1, CD74, ZFAND2B, LRPAP1, VMA22, SPRY4, FKBP9,
ECM1, CNP, FDX1, C1QBP, STAG1, CABP7, TXNDC15, FKBP10, TMX4, ERICH1, RCN2, ALG13, TIMM10B, MESTP1, ANKS1A, IGSF8, BCL2L13, RNF181, WAPL, SLC1A4, LRRC59, SERPINE2, QDPR, IMPDH1

Lower abundance (100):
- ABCD1 (ATP binding cassette subfamily D member 1)
- ACTBL2 (actin beta like 2)
- ADAM1A (ADAM metallopeptidase domain 1A (pseudogene))
- AHNAK2 (AHNAK nucleoprotein 2)
- AIF1L (allograft inflammatory factor 1 like)
- APC2 (APC regulator of Wnt signaling pathway 2)
- APOB (apolipoprotein B)
- ATG2B (autophagy related 2B)
- BTK (Bruton tyrosine kinase)
- C2CD2 (C2 calcium dependent domain containing 2)
- CCDC88B (coiled-coil and HOOK domain protein 88B)
- CD99L2 (CD99 molecule like 2)
- CDKL5 (cyclin dependent kinase like 5)
- CDYL (chromodomain Y like)
- CENPC (centromere protein C)
- CENPQ (centromere protein Q)
- CEP290 (centrosomal protein 290)
- CGN (cingulin)
- CNTN1 (contactin 1)
- COMMD8 (COMM domain containing 8)
- CPSF7 (cleavage and polyadenylation specific factor 7)
- CREB5 (cAMP responsive element binding protein 5)
- CTDSPL2 (CTD small phosphatase like 2)
- CXADR (CXADR cell adhesion molecule)
- DCTN6 (dynactin subunit 6)
- DDHD2 (DDHD domain containing 2)
- DNAJC9 (DnaJ heat shock protein family (Hsp40) member C9)
- DYNC2H1 (dynein cytoplasmic 2 heavy chain 1)
- EHMT2 (euchromatic histone lysine methyltransferase 2)
- EPB41 (erythrocyte membrane protein band 4.1)
- ESRRA (estrogen related receptor alpha)
- EZR (ezrin)
- FAM184A (family with sequence similarity 184 member A)
- FANCD2 (FA complementation group D2)
- FAP (fibroblast activation protein alpha)
- FASTKD1 (FASTK mitochondrial RNA regulator 1)
- FGF2 (fibroblast growth factor 2)
- GLYR1 (glyoxylate reductase 1 homolog)
- HADH (hydroxyacyl-CoA dehydrogenase)
- HLA-B (major histocompatibility complex, class I, B)
- HNRNPA3 (heterogeneous nuclear ribonucleoprotein A3)
- HOXC10 (homeobox C10)
- HSPBAP1 (HSPB1 associated protein 1)
- HTRA1 (HtrA serine peptidase 1)
- IGDCC4 (immunoglobulin superfamily DCC subclass member 4)
- IRS2 (insulin receptor substrate 2)
- ITGB2 (integrin subunit beta 2)
- KCTD1 (potassium channel tetramerization domain containing 1)
- KDM1B (lysine demethylase 1B)
- KRAS (KRas proto-oncogene, GTPase)
- LOC105369971
- MAP7 (microtubule associated protein 7)
- MCDR3 (macular dystrophy, retinal 3)
- MMAA (metabolism of cobalamin associated A)
- NFRKB (nuclear factor related to kappaB binding protein)
- NIPSNAP3A (nipsnap homolog 3A)
- PARS2 (prolyl-tRNA synthetase 2, mitochondrial)
- PDE4DIP (phosphodiesterase 4D interacting protein)
- PDS5B (PDS5 cohesin associated factor B)
- PHYKPL (5-phosphohydroxy-L-lysine phospho-lyase)
- PKN1 (protein kinase N1)
- PLEKHA6 (pleckstrin homology domain containing A6)
- PPA2 (inorganic pyrophosphatase 2)
- PPP3CA (protein phosphatase 3 catalytic subunit alpha)
- PPWD1 (peptidylprolyl isomerase domain and WD repeat containing 1)
- PRDX2 (peroxiredoxin 2)
- PRTFDC1 (phosphoribosyl transferase domain containing 1)
- PSMB10 (proteasome 20S subunit beta 10)
- PTBP2 (polypyrimidine tract binding protein 2)
- RAD51C (RAD51 paralog C)
- RBM27 (RNA binding motif protein 27)
- RBMX2 (RNA binding motif protein X-linked 2)
- RFFL (ring finger and FYVE like domain containing E3 ubiquitin protein ligase)
- RNASEL (ribonuclease L)
- RPL36AP9 (ribosomal protein L36a pseudogene 9)
- RRAGC (Ras related GTP binding C)
- SETX (senataxin)
- SLC1A3 (solute carrier family 1 member 3)
- SLC34A2 (solute carrier family 34 member 2)
- SLC6A16 (solute carrier family 6 member 16)
- SMAP1 (small ArfGAP 1)
- SMC3 (structural maintenance of chromosomes 3)
- SNRPD1 (small nuclear ribonucleoprotein D1 polypeptide)
- SNX17 (sorting nexin 17)
- SP3 (Sp3 transcription factor)
- SRD5A3 (steroid 5 alpha-reductase 3)
- SRRM2 (serine/arginine repetitive matrix 2)
- SRSF2 (serine and arginine rich splicing factor 2)
- SUPT3H (SPT3 homolog, SAGA and STAGA complex component)
- TERF2 (telomeric repeat binding factor 2)
- THYN1 (thymocyte nuclear protein 1)
- TMEM65 (transmembrane protein 65)
- TTC22 (tetratricopeptide repeat domain 22)
- TYSND1 (trypsin like peroxisomal matrix peptidase 1)
- UTF1 (undifferentiated embryonic cell transcription factor 1)
- UTP23 (UTP23 small subunit processome component)
- VWA8 (von Willebrand factor A domain containing 8)
- ZNF566 (zinc finger protein 566)
- ZNF671 (zinc finger protein 671)
- ZNRF2 (zinc and ring finger 2)

Gene list: UACC-62
Link: https://cellmodelpassports.sanger.ac.uk/passports/SIDM00107
